Organism: Mus musculus
Source: miEAA, miRWalk GO mature

microRNAs (11):
mmu-let-7b-5p, mmu-miR-101a-3p, mmu-miR-122-5p, mmu-miR-149-5p, mmu-miR-15a-5p, mmu-miR-16-5p, mmu-miR-195a-5p, mmu-miR-30a-5p, mmu-miR-449a-5p, mmu-miR-709, mmu-miR-758-3p

microRNA set: GO0070141 response to uv a
